# REST (RE1 silencing transcription factor) (part 3 of 8)

Organism: Homo sapiens
Source: UniBind robust binding sites
Method: ChIP-seq peaks with a well-placed motif match, within 1000 bases of a transcription start site; from most of the collection's experiments

Genes with a site, most supported first, continued:
SOCS1, TXNDC11, GSPT1, MRTFB, VPS35L, ENSG00000291073, EEF2K, USP31, GGA2, IL4R, AC106739.1, KIF22, ALDOA, SMG1P5, AC002310.2, ZNF629, BCL7C, MIR762, AC135048.2, VKORC1, ENSG00000255439, PYCARD, PYCARD-AS1, DNAJA2, DNAJA2-DT,
N4BP1, ENSG00000289119, TENT4B, TOX3, CES1, GNAO1-DT, CPNE2, ENSG00000260148, TK2, CKLF, CKLF-CMTM1, TSNAXIP1, RANBP10, NFATC3, UTP4, CHTF8, DERPC, AP1G1, IST1, LINC01229, GAN, ENSG00000289067, MIR6504, MLYCD, GSE1,
KLHDC4, MVD, SNAI3-AS1, CTU2, PIEZO1, CDT1, ANKRD11, FANCA, DBNDD1, WDR81, MIR22HG, UBE2G1, PELP1, PELP1-DT, MED11, AC091153.4, C1QBP, DHX33, ENSG00000262099, NLRP1, ACADVL, DLG4, TMEM102, SENP3, SLC25A35,
KRABD2, AC135178.4, MYH10, SCO1, ADPRM, COX10, COX10-DT, UBB, GID4, ATPAF2, EPN2, ULK2, SARM1, C17orf75, AATF, STARD3, ENSG00000287644, PSMC3IP, AC067852.5, BRCA1, ETV4, ATXN7L3, ACBD4, ENSG00000267278, GOSR2,
ENSG00000261886, ENSG00000262633, PNPO, ENSG00000234494, NFE2L1, NFE2L1-DT, CBX1, ZNF652, ZNF652-AS1, PPP1R9B, MRPL27, EME1, TOB1, TOB1-AS1, PCTP, OR4D1, MKS1, LPO, LOC105371841, MIR142HG, PRR11, INTS2, CYB561, STRADA, PSMC5,
FTSJ3, ERN1, ENSG00000289957, AMZ2P1, HELZ, ARSG, GPRC5C, MYO15B, RECQL5, SAP30BP, MRPL38, ACOX1, TEN1, TEN1-CDK3, UBALD2, JMJD6, METTL23, TK1, AFMID, EIF4A3, ENSG00000279259, ACTG1, MCRIP1, ANAPC11, ALYREF,
MILIP, DCXR, DCXR-DT, LINC01970, FOXK2, QTGAL, THOC1, ENSG00000263884, TYMS, ENSG00000176912, ADCYAP1, MYL12B, MYL12-AS1, ENSG00000262001, IMPA2, PRELID3A, TTC39C-AS1, INO80C, ENSG00000267140, ENSG00000289891, RMP24, ENSG00000278986, IER3IP1, ENSG00000267228, SMAD2,
RELCH, PIGN, CNDP2, FSTL3, PTBP1, UQCR11, ENSG00000267059, AC012615.1, PLEKHJ1, SF3A2, TIMM13, ZNF77, ZBTB7A, AC011498.1, HDGFL2, CATSPERD, ALKBH7, GPR108, TRIP10, PNPLA6, MAP2K7, AC010336.1, RAB11B, RAB11B-AS1, ZNF562,
SMARCA4, ZNF700, ENSG00000267179, FBXW9, RTBDN, ENSG00000267598, RFX1, AC022098.4, MISP3, PRKACA, TPM4, CHERP, MPV17L2, ZNF724, POP4, C19orf12, ENSG00000289030, DPY19L3, DPY19L3-DT, ANKRD27, NUDT19, ENSG00000267475, CEBPA, CEBPA-DT, LSM14A,
ENSG00000257074, ZNF302, SCGB2B2, ENSG00000279329, ZNF181, AC020910.5, LSR, TMEM147, TMEM147-AS1, APLP1, ENSG00000280194, AC092295.1, ZNF260, ZNF567, ENSG00000225975, SPINT2, SARS2, MRPS12, ZNF180, APOC1, CLPTM1, ERCC1, VASP, OPA3, EML2,
QPCTL, SNRPD2, PPP5C, NAPA, TMEM143, TRPM4, CD37, TEAD2, DKKL1, ALDH16A1, JOSD2, ETFB, CNOT3, TSEN34, AC010327.8, PPP1R12C, ISOC2, FIZ1, ZNF580, ZNF582, ZNF582-DT, ENSG00000268750, ZNF587B, LOC100887072, ZBTB45,
CHMP2A, UBE2M, ENSG00000267858, TRAPPC12, TAF1B, KLF11, LOC101929691, SLC66A3, ROCK2, PUM2, ATAD2B, SELENOI, TMEM214, OST4, PPM1G, LBH, ATL2, SOS1, AC010883.3, PPM1B, ENSG00000273106, ENSG00000285542, FOXN2, PPP1R21, ENSG00000272663,
PRORSD1P, AHSA2P, USP34, USP34-DT, TMEM17, PNO1, DNAAF10, NFU1, PCBP1, C2orf42, TIA1, TEX261, LOC105374796, ENSG00000258881, SFXN5, CCT7, ALMS1, ENSG00000285068, TPRKB, TMSB10, KCMF1, GGCX, RNF181, ENSG00000288858, KDM3A,
CHMP3, RNF103, KCNIP3, TSGA10, MITD1, MRPL30, REV1, RPL31, AC016738.1, MIR5696, IL1R1, ANAPC1, SLC35F5, DDX18, TSN, MAP3K2, MAP3K2-DT, WDR33, SMPD4, MZT2B, R3HDM1, ZRANB3, RND3, PHOSPHO2, CFAP210,
ENSG00000213160, SSB, TLK1, MTX2, SATB2, ABI2, INO80D, KLF7, FZD5, PIKFYVE, AC006994.2, TMBIM1, AC021016.3, LINC01494, OBSL1, ENSG00000289018, PDE6D, COPS9, STK25, D2HGDH, AC114730.1, NEU4, FAM110A, AL359916.1, SNRPB,
AP5S1, RASSF2, DSTN, CST3, NANP, ZNF337-AS1, HM13-AS1, TPX2, ENSG00000289492, CHMP4B, ZNF341-AS1, EIF2S2, NORAD, AAR2, DLGAP4, RBL1, BLCAP, TGM2, TOP1, L3MBTL1, SYS1, SYS1-DBNDD2, ELMO2, NFATC2, TFAP2C,
ENSG00000225806, ATP5F1E, ENSG00000289837, LOC105372705, ADRM1, RPS21, RPS21-DT, CABLES2, YTHDF1, GMEB2, MHENCR, RTEL1, ENSG00000273154, MIR99AHG, TUBAP1, APP-DT, SLC5A3, MRPS6, ENSG00000272657, SETD4, TTC3, PIGP, ABCG1, PKNOX1, CSTB,
RRP1, TRAPPC10, CFAP410, AP001062.2, PTTG1IP, PCBP3, DIP2A, ENSG00000289421, DGCR5, SLC25A1, TRMT2A, RANBP1, UBE2L3, MAPK1, IGLV10-54, ASCC2, YWHAH, HMGXB4, MYH9, FOXRED2, EIF3L, SUN2, RANGAP1, DESI1, XRCC6,
SREBF2, SMDT1, TTLL12, TTC38, ENSG00000144455, ITPR1, LMCD1, ENSG00000227110, JAGN1, CRELD1, FANCD2, ENSG00000291078, BRK1, ENSG00000272410, SEC13, VGLL4, SLC6A6, BTD, RBMS3, ENSG00000288926, DYNC1LI1, GLB1, TMPPE, CLASP2, CSRNP1,
DHX30, MIR425, LAMB2, CAMKV, RASSF1, NPRL2, CYB561D2, ENSG00000272104, PARP3, RRP9, GLYCTK, PRKCD, ARHGEF3, SLMAP, EOGT, ENSG00000244513, LINC00870, NSUN3, DHFR2, TOMM70, LNP1, PCNP, CD47, SLC35A5, RMP64,
NEPRO-AS1, ENSG00000288896, POGLUT1, EAF2, IQCB1, MIX23, SEC61A1, GATA2, ENSG00000288700, PCCB, PLS1, ENSG00000244265, P2RY1, LINC00881, ENSG00000289409, KPNA4, KRT8P12, PDCD10, EIF5A2, AC061708.1, FNDC3B, GHSR, UBXN7, TACC3, TMEM129,
FAM193A, MRFAP1L2, LINC02482, TRMT44, WDR1, ENSG00000289865, HS3ST1, ENSG00000287778, DHX15, SEPSECS, ENSG00000281501, LIAS, RPL9, CNGA1, NIPAL1, TMEM165, SRD5A3-AS1, EXOC1-AS1, ENSG00000285711, DCK, COX18, CCNI, ENSG00000289496, CCNG2, COPS4,
ATOH1, SMARCAD1, SMARCAD1-DT, ADH5, LOC100507053, PPP3CA-DT, CISD2, SLC9B2, PAPSS1, CAMK2D, METTL14-DT, METTL14, USP53, ENSG00000178636, MFSD8, ABHD18, NOCT, NDUFC1, NAA15, ZNF827, CENPU, SLC25A4, UFSP2, CFAP96, FRG1,
FRG1-DT, NDUFS6, MED10, ENSG00000287031, NSUN2, SRD5A1, DNAH5, ZFR, NPR3, RIMOC1, AC008875.3, HMGCS1, NNT, ENSG00000248092, ANKRD55, ELOVL7, KIF2A, ENSG00000288643, DIMT1, TRIM23, TRAPPC13, SHLD3, ENSG00000269961, ERBIN, ENSG00000229666,
AK6, RAD17, TAF9, BDP1, HMGCR, AC008897.2, TBCA, HOMER1, POLR3G, MBLAC2, ADGRV1, ARRDC3-AS1, PCSK1, ERAP1, LNPEP, AC009126.1, RGMB, LOC100289230, STARD4, STARD4-AS1, MCC, FEM1C, TNFAIP8, SNX2, FNIP1,
ENSG00000273217, ENSG00000279584, ENSG00000231585, ENSG00000281938, RAD50, PPP2CA, MIR3661, ENSG00000270177, ENSG00000272772, UBE2B, ENSG00000273345, PCBD2, ENSG00000279799, CTNNA1, CTNNA1-AS1, HARS2, HARS1, ENSG00000278915, PCDHAC1, TAF7, ENSG00000288095, PCDH1, GNPDA1, SPRY4, LINC01844,
PRELID2, RPL21P57, HAVCR2, CLINT1, SLU7, HMMR, NUDCD2, ENSG00000253445, LOC105377730, SFXN1, TSPAN17, HNRNPH1, CANX, RNF130, ENSG00000233937, TRIM52, ENSG00000248275, EXOC2, ENSG00000271727, SERPINB1, EEF1E1, LOC105374910, ENSG00000265818, GMNN, H2BC6,
H4C5, H2BC8, H2AC8, H2AC10P, H2BC10, ENSG00000290789, HMGN4, AL133255.1, H4C11, H2BC15, H1-5, ZNF165, AL121944.1, ZSCAN9, ENSG00000290051, POLR1H, POLR1HASP, ENSG00000278773, RPP21, PRR3, FLOT1, ENSG00000272273, HCG27, AL662844.4, CSNK2B,
GPANK1, ENSG00000263020, LSM2, NEU1, C2, FKBPL, PPT2, PPT2-EGFL8, LOC100507547, ENSG00000285085, BAK1, UQCC2, LEMD2, KCTD20, PXT1, SRSF3, ZFAND3, ZFAND3-DT, TFEB, PEX6, PPP2R5D, CUL9, KHDC1, MEI4, MDN1,
MMS22L, MIR2113HG, POPDC3, TSPYL4, DCBLD1, NUS1, ENSG00000289372, L3MBTL3, MED23, ENPP3, TBPL1, LOC128092253, SGK1, PERP, HIVEP2, LTV1, PLAGL1, FBXO30, EPM2A-DT, WDR27, C6orf120, ENSG00000285733, TBP, DNAAF5, AC073957.1,
RBAK, RBAK-RBAKDN, ENSG00000273084, COXFA4, AC007029.1, LOC105375170, SNX13, ENSG00000279048, MALSU1, ENSG00000273961, ELMO1, GPR141, ENSG00000290149, RALA, AC004837.4, STK17A, DBNL, ENSG00000288746, YKT6, DDX56, UPP1, AC005999.1, LANCL2, LINC02848, AC092634.4,
ZNF680, ASL, CRCP, ENSG00000290090, LOC100996437, POM121, EIF4H, RCC1L, POR, MIR4651, SEMA3C, FAM133B, CDK6, ENSG00000272647, UFSP1, PRKRIP1, FBXL13, ARMC10, NAPEPLD, CCDC71L, RBM28, RNU7-27P, LINC03008, IFT56, MKRN1,
NDUFB2, NDUFB2-AS1, BRAF, ZNF777, RNF32-DT, RNF32, NOM1, ENSG00000233038, MTMR9, AF131216.4, POLR3D, MIR320A, RHOBTB2, BNIP3L, ENSG00000285601, SARAF, AC044849.1, LEPROTL1, ENSG00000289334, ENSG00000289514, SMIM19, RNF170, HOOK3, MIR4469, CEBPD,
RB1CC1, RGS20, SGK3, ARFGEF1, ARFGEF1-DT, NCOA2, RPL7, ELOC, AC011773.1, DECR1, RBM12B, RBM12B-DT, RBM12B-AS1, PTDSS1, MTDH, AP002982.2, RNF19A, PABPC1, FZD6, LOC105369147, RN7SL228P, EXT1, DERL1, SQLE, SQLE-DT,
CYRIB, ST3GAL1, ENSG00000261220, ENSG00000289405, AC083843.2, SLC45A4, LNCOC1, LY6S, ZC3H3, RN7SKP175, AC067930.8, GSDMD, ENSG00000204791, CYC1, MROH1, ADCK5, PPP1R16A, RPL8, MIR6850, C8orf33, SMARCA2, RCL1, UBE2R2, UBAP2, ENSG00000288949,
ENSG00000227383, NUDT2, KIF24, VCP, STOML2, UNC13B, POLR1E, FBXO10, ENSG00000212952, FAM88E, PTAR1, CEMIP2, PSAT1, ENSG00000285907, ENSG00000289031, TRIM14, NR4A3, TEX10, ELP1, ABITRAM, TEX48, C5, RC3H2, ZBTB26, SLC25A25,
TRUB2, COQ4, ENSG00000204055, FUBP3, LOC128092248, MIR548AW, SURF6, RNU6ATAC, LOC107987142, FBXW5, C8G, MAN1B1, MAN1B1-DT, MIR3621, RNF224, TMSB4X, KLHL15, RBM3, AC115618.1, ENSG00000279155, ENSG00000279422, PSMD10, ATG4A, STAG2, ZNF280C,
MOSPD1, ARHGEF6, RBMX, CD99L2, FLNA, HES4, AGRN, CCNL2, MRPL20-AS1, SSU72-AS1, PANK4, ENSG00000283356, RPL22, HES3, PHF13, SLC25A33, CENPS, CENPS-CORT, AL139424.1, MTOR, FBXO2, FBXO44, RNU5E-4P, MIIP, ENSG00000288927,
ENSG00000227959, ENSG00000186301, ALDH4A1, CAPZB, AL031005.2, HSPG2, ENSG00000289014, ASAP3, GRHL3, STPG1, NIPAL3, RSRP1, PAQR7, PAFAH2, GPR3, RPA2, ATP5IF1, ENSG00000290123, SESN2, RCC1, SNHG12, SNORA16A, SNRNP40, ZCCHC17, PTP4A2,
MARCKSL1, AL139286.2, MIR6732, C1orf122, MTF1, ENSG00000230955, AKIRIN1, PPT1, ZMPSTE24, ENSG00000259943, ZNF684, ENSG00000287587, RPS15AP8, PPIH, C1orf50, ENSG00000283580, ERMAP, HYI, HYI-AS1, RNU5E-6P, EIF2B3, TMEM69, EFCAB14, LINC00853, ENSG00000225506,
RPL21P25, EPS15, CPT2, MRPL37, CYB5R5, TMEM61, LOC105378736, DOCK7, DOCK7-DT, PGM1, ENSG00000288804, AK4, DNAI4, ENSG00000289394, AL353771.1, ACADM, ENSG00000230863, ENSG00000233008, PRKACB, CCN1, KYAT3, RBMXL1, LRRC8D, TGFBR3, TMED5,
CCDC18, FNBP1L, ENSG00000224093, ALG14, AC104453.1, AGL, DBT, ENSG00000230287, EXTL2, SLC25A24, AL359258.2, ENSG00000280186, GNAT2, STRIP1, LOC105378895, ENSG00000226419, CD58, SEC22B, RNVU1-2A, POLR3C, RNF115, NUDT17, ENSG00000287978, RNVU1-7, RNVU1-27,
OTUD7B, ANP32E, APH1A, C1orf54, TARS2, LOC107985203, SEMA6C, ENSG00000289288, POGZ, ENSG00000238279, CHTOP, ENSG00000271853, AL162258.2, ILF2, AL358472.4, ATP8B2, ENSG00000289103, SCAMP3, ENSG00000203761, ENSG00000289593, BCAN-AS2, CRABP2, UCK2, CD247, AL359962.3,
F5, FIRRM, METTL18, SCYL3, ZBTB37, GAS5, RC3H1, RC3H1-DT, CRYZL2P, ENSG00000230124, GLUL, SWT1, TRMT1L, ENSG00000228687, RGS2, C1orf53, CSRP1-AS1, NAV1, CYB5R1, BTG2, BTG2-DT, AL592146.2, PFKFB2, PPP2R5A, AC092803.4,
NSL1, TATDN3, ANGEL2, WDR26, LBR, EPHX1, GUK1, MIR6742, ABCB10, KCNK1, ENSG00000289305, SH3BP5L, MIR3124, ZMYND11, FBH1, ANKRD16, PFKFB3-AS1, KIN, ATP5F1C, CAMK1D, TRDMT1, NSUN6, MIR1915HG, SKIDA1, ARHGAP21,
ENKUR, THNSL1, BAMBI, ZNF438, ZNF487, ZFAND4, ERCC6, ENSG00000254271, AL133551.1, DNA2, TACR2, SAR1A, PPP3CB, PPP3CB-AS1, NDST2, ENSG00000272916, SAMD8, ZMIZ1, TSPAN14, AL603756.1, BMPR1A, AC067750.1, SHLD2, GLUD1, PAPSS2,
ENSG00000275693, PANK1, PAWRP1, LCOR, ARHGAP19, ARHGAP19-SLIT1, PGAM1, MMS19, UBTD1, AVPI1, COX15, CUTC, ENSG00000285932, MRPL43, TWNK, FBXW4, PITX3, ENSG00000166272, SLK, ENSG00000289744, LOC102724351, BBIP1, ABLIM1, ATRNL1, FGFR2,
OAT, ABRAXAS2, IFITM3, DEAF1, CD151, CTSD, ZNF195, NUP98, AC090587.2, RRM1, RRP8, ILK, AC091564.2, MRPL17, SBF2-AS1, ENSG00000254554, ZBED5, ZBED5-AS1, MIR6073, NCR3LG1, AC124798.2, RCN1, PRRG4, RAG1, TRAF6,
ENSG00000280331, AC068205.2, MDK, SLC39A13, OR5M2P, SELENOH, ENSG00000254732, FAM111A, FAM111A-DT, LOC100422399, ENSG00000255139, AP000640.1, OOSP4B, AHNAK, B3GAT3, MACROD1, GPR137, ESRRA, ARL2, ARL2-SNX15, SAC3D1, TM7SF2, AP003068.1, SYVN1, NEAT1,
ENSG00000278144, ENSG00000278050, FAM89B, SIPA1, KAT5, AP5B1, FOSL1, SF3B2, ENSG00000254762, RIN1, BRMS1, CLCF1, ENSG00000256514, RAD9A, PPP1CA, AIP, ENSG00000254610, ENSG00000290995, ALDH3B1, C11orf24, LOC105369363, ANO1, RNF121, XNDC1N, XNDC1N-ZNF705EP-ALG1L9P,
ANAPC15, FCHSD2, ARHGEF17, FAM168A, NARS2, DLG2, TMEM126B, PICALM, EED, ENSG00000288809, LOC101929174, SESN3, TMEM123, AASDHPPT, KBTBD3, TIMM8B, SDHD, ENSG00000255292, SIK3, AP000936.1, PAFAH1B2, ENSG00000254678, PCSK7, IFT46, HYOU1,
USP2-AS1, NECTIN1, ENSG00000254854, SC5D, VWA5A, FYRD1, MSANTD2, MSANTD2-AS1, SNX19, TIGAR, LTBR, NCAPD2, MRPL51, GAPDH, ENSG00000255966, CHD4, ENSG00000285238, PTMS, EMG1, PHB2, ENSG00000290146, LPCAT3, M6PR, MANSC1, ARHGDIB,
PTPRO, DERA, DENND5B, AMN1, AMN1-AS1, ALG10, ALG10B, KIF21A, SLC38A4-AS1, AMIGO2, SLC48A1, RND1, SMAGP, IGFBP6, CSAD, ZNF740, HOXC9, HOXC-AS1, OR10AE3P, ZC3H10, ANKRD52, ENSG00000144785, CNPY2, SHMT2, AC137834.2,
MIR6758, ENSG00000224713, MARCHF9, TSFM, MON2, RASSF3, TBC1D30, YEATS4, CAPS2, EEA1, UBE2N, CRADD, NDUFA12, NEDD1, NT5DC3, ENSG00000257327, HCFC2, GLT8D2, POLR3B, SSH1, VPS29, RAD9B, ENSG00000278993, NAA25, MIR6861,
RNFT2, KSR2, RFC5, PRKAB1, RPLP0, PXN-AS1, SRSF9, RNF10, LOC128071547, VPS37B, OGFOD2, DHX37, NOC4L, DDX51, CHFR, ENSG00000236617, ZNF268, XPO4, LATS2, MIPEPP3, LOC101928764, MTMR6, RNF6, AL138966.2, ENSG00000234772,
LINC00426, AL353648.1, ENSG00000288767, SPART-AS1, UFM1, LINC00571, MRPS31, VWA8, VWA8-AS1, ESD, ITM2B, ENSG00000275559, ENSG00000176124, ENSG00000276089, RPS4XP16, FBXL3, MYCBP2-AS1, OBI1, IPO5, BIVM, AL162497.1, CARS2, HNRNPC, TRAV22, ENSG00000258457,
ENSG00000259132, ACIN1, THTPA, CHMP4A, ENSG00000254692, DHRS1, NOP9, CIDEB, LTB4R2, LTB4R, KHNYN, CBLN3, STRN3, DTD2, ENSG00000203546, TRAPPC6B, KLHDC1, SOS2, FBXO34, FBXO34-AS1, ATG14, ACTR10, ARID4A, PSMA3-AS1, DHRS7,
HIF1A-AS3, SGPP1, ZFYVE26, PSEN1, RIOX1, MIDEAS, LTBP2, LINC02288, ADCK1, DDX24, IFI27L1, ENSG00000259088, AL118558.3, ENSG00000289482, RCOR1, ZFYVE21, XRCC3, INF2, ZBTB42, GOLGA8B, AQR, GPR176, GPR176-DT, EIF2AK4, ANKRD63,
INAFM2, CHST14, RMDN3, EXD1, CHP1, OIP5, NUSAP1, NDUFAF1, RTF1, MAPKBP1, ZNF106, UBR1, TMEM62, PDIA3, CATSPER2P1, EIF3J, EIF3J-DT, AC051619.6, AC051619.8, FBN1, FBN1-DT, SHC4, MAPK6-DT, RAB27A, AC018926.2,
CCPG1, PIERCE2, RORA, USP3, HERC1, IGDCC4, DENND4A, RAB11A, SNAPC5, SMAD6, SMAD3, ANP32A, BBS4, HIGD2B, NEO1, NPTN, CD276, CSK, PTPN9, HMG20A, CHRNA5, MORF4L1, CTSH, ST20-MTHFS, ENSG00000288604,
FAH, AKAP13, TICRR, RCCD1, ENSG00000258384, SV2B, NR2F2, CHSY1, POLR3K, SNRNP25, RAB11FIP3, STUB1, JMJD8, HAGHL, CIAO3, JPT2, NUBP2, SPSB3, AC009065.5, MIR3178, TFAP4, MGRN1, GLYR1, PPL, CARHSP1,
CLEC16A, RMI2, LOC105371083, ENSG00000262420, REXO5, ERI2, SMG1P3, SMG1P1, RRN3P3, ENSG00000291060, NDUFAB1, SLC5A11, XPO6, SBK1, LOC124903670, SGF29, AC020765.2, RABEP2, MAZ, AC093512.1, PPP4C, ENSG00000273724, TBC1D10B, ZNF48, AC116348.3,
ENSG00000288983, RNF40, CFAP119, ORAI3, ENSG00000261487, SHCBP1, LOC105371256, OGFOD1, NUDT21, CIAPIN1, COQ9, CCDC102A, CMTM3, PLEKHG4, ATP6V0D1, ATP6V0D1-DT, SLC12A4, DUS2, DDX28, PDF, NQO1, NQO1-DT, ENSG00000279123, VAC14, DHODH,
WDR59, BCAR1, PPIAP50, MAFTRR, CMC2, CENPN, ENSG00000286221, C16orf46, ENSG00000245059, COTL1, KLHL36, MAP1LC3B, ENSG00000260498, ZC3H18, ENSG00000289151, CYBA, ENSG00000197912, SMG6, SRR, METTL16, SPAG7, AC004771.4, MED31, C17orf100, SHBG,
ENSG00000280046, RNF227, PER1, VAMP2, TMEM107, ENSG00000266824, AURKB, ZNF18, ENSG00000289910, NCOR1, CENPV, FLCN, ENSG00000264187, ALKBH5, ALDH3A2, SPECC1, SPAG5, ENSG00000227543, SUPT6H, SDF2, PROCA1, AC010761.2, DHRS13, ENSG00000290928, RNF135,
AC138207.4, RHOT1, AP2B1, MRM1, DUSP14, ENSG00000289110, PCGF2, LOC100287808, MIEN1, IGFBP4, JUP, KLHL11, ACLY, C17orf113, RAB5C, ENSG00000267261, ENSG00000267658, AC099811.5, COASY, NBR1, ENSG00000267002, ENSG00000279602, TMEM101, EFTUD2, DNAAF19,
ENSG00000233483, TBKBP1, SNX11, SPOP, RSAD1, NME2, COX11, STXBP4, RNVU1-34, TRIM37, LOC124904039, POLG2, LRRC37A3, ENSG00000266473, AC007448.5, SLC16A6, KCNJ2, KCNJ2-AS1, SOX9, CDR2L, SLC16A5, AC022211.1, JPT1, NUP85, MIF4GD-DT,
TRIM47, TRIM65, AC087289.2, ENGASE, GAA, SLC26A11, SGSH, ENDOV, RNF213-AS1, SLC38A10, AC110285.5, ENSG00000278200, ENSG00000289140, NPLOC4, TSPAN10, SLC16A3, AC132872.1, CYBC1, AC132938.6, FN3KRP, ENSG00000263063, ENOSF1, TUBB6, PSMG2, CEP76,
CEP192, ENSG00000266969, RNMT, MIB1, GATA6-AS1, RMC1, LINC02958, IMPACT, AQP4, RNF125, ENSG00000263917, ACAA2, SCARNA17, ENSG00000252139, ENSG00000267322, ME2, SMAD4, ENSG00000289868, POLI, ENSG00000277324, C18orf54, STARD6, LMAN1, ZCCHC2, TMX3,
SOCS6, CYB5A, MBP, TXNL4A, MADCAM1, ARID3A, TMEM259, RNU6-2, POLR2E, STK11, CIRBP-AS1, PWWP3A, APC2, TCF3, AC005256.1, REXO1, KLF16, IZUMO4, MOB3A, DOT1L, MIR6789, ENSG00000288906, GNA15-DT, CACTIN, MRPL54,
MAP2K2, KDM4B, SAFB2, SAFB, KHSRP, ZNF557, MBD3L3, ARHGEF18, ENSG00000267952, ZNF559, ZNF559-ZNF177, UBL5, ANGPTL6, ICAM1, ICAM3, KEAP1, TMED1, C19orf38, SWSAP1, AC024575.1, ZNF441, ZNF433-AS1, ZNF44, TRIR, DNASE2,
AC020934.2, DAND5, YJU2B, MIR1199, ADGRE5, GIPC1, AC005785.1, AKAP8, AKAP8L, ANO8, FCHO1, JUND, MIR3188, ELL, KXD1, COPE, DDX49, TSSK6, NDUFA13, ENSG00000258674, ATP13A1, ZNF101, ZNF91, RGS9BP, KCTD15,
USF2, LIN37, CAPNS1, ZNF146, ZNF565, ZNF585A, ZNF875, ACTN4, ECH1, PLEKHG2, PSMC4, AXL, SRRM5, SIX5, ENSG00000279161, STRN4, FKRP, TMEM160, NOP53, SACK1E, NUCB1, LIN7B, PTOV1, PTOV1-AS1, PNKP,
GARIN5A, EMC10, ENSG00000269403, ZNF175, ENSG00000289967, MYADM, MBOAT7, AC245052.1, LENG8, LENG8-AS1, RDH13, ZNF865, ZNF547, TRAPPC2B, ENSG00000268133, ZSCAN22, LOC105372480, ZNF837, ENSG00000232098, ZNF584, ZNF446, AC012313.7, RPL23AP79, TMEM18, TMEM18-DT,
ENSG00000236008, ID2-AS1, IAH1, PDIA6, NBAS, RDH14, ENSG00000289567, DTNB, ASXL2, ADGRF3, SLC35F6, GTF3C2, GTF3C2-AS2, EIF2B4, SNX17, ZNF512, ENSG00000259080, TRMT61B, EIF2AK2, HNRNPLL, LOC105374593, PNPT1, BCL11A, PUS10, PEX13,
LOC107985767, ENSG00000289855, WDPCP, MDH1, PELI1, ENSG00000288986, PPP3R1-AS1, TIMCC, AC022201.2, TGFA, NAGK, AC007881.3, EGR4, ENSG00000257800, MRPL53, LBX2, DOK1, ENSG00000290085, AC062037.3, TMEM150A, RNU1-38P, MRPS5, ARID5A, TMEM131, UNC50,
COA5, TGFBRAP1, SH3RF3, ENSG00000259863, SEPTIN10, MERTK, ENSG00000287165, WASH2P, POLR2D, MGAT5, RAB3GAP1, MCM6, HNMT, SPOPL, ENSG00000228043, ZEB2, RBM43, BAZ2B-AS1, PSMD14, PSMD14-DT, ERICH2, ENSG00000234350, DLX1, MAP3K20, ATP5MC3,
ANKAR, HIBCH, NEMP2, NEMP2-DT, FTCDNL1, C2orf69, LOC101927687, ALS2, CYP20A1, ENSG00000289294, MIR7845, CREB1, ENSG00000223725, IDH1, SPAG16, ENSG00000196096, CFAP65-AS1, ANKZF1, ATG9A, CUL3, DIS3L2, HJURP, ILKAP, ASB1, PPP1R7,
PASK, ENSG00000289555, SOX12, RBCK1, TBC1D20, PSMF1, AL110114.1, SNPH, PTPRA, PANK2, ENSG00000229539, SHLD1, ENSG00000182621, BFSP1, NXT1, ENSG00000204662, FRG1CP, ENSG00000291100, ENSG00000283123, HM13, MCTS2, BCL2L1, KIF3B, ENSG00000287850, ACSS2,
SPAG4, ROMO1, NFS1, EPB41L1, AL136172.1, AL109614.1, ACTR5, PLCG1, PLCG1-AS1, IFT52, Z98752.4, FITM2, ENSG00000289848, NCOA3, UBE2V1, TAF4, LAMA5, OGFR, ENSG00000225978, HAR1B, ENSG00000274915, LOC100130587, PPDPF, SLC2A4RG, PCMTD2,
USP25, ADAMTS1, HEMK2, RWDD2B, CFAP298, CFAP298-TCP10L, DONSON, ENSG00000236677, AP000696.3, KCNJ6, BRWD1, ENSG00000255568, GET1, GET1-SH3BGR, ENSG00000289009, LINC01664, GNB1L, RTL10, ENSG00000289960, TXNRD2, COMT, KLHL22, MED15, CRKL, LINC01637,
PPIL2, ENSG00000228161, CHCHD10, TPST2, DUSP18, SFI1, YWHAH-AS1, H1-0, MGAT3-AS1, TNRC6B, ADSL, ENSG00000284431, MRTFA, ZC3H7B, NDUFA6, NDUFA6-DT, NUP50, NUP50-DT, TBC1D22A, TRCR1, ZBED4, TUBGCP6, ENSG00000288871, SYCE3, BHLHE40,
EMC3, ENSG00000291224, XPC, LSM3, CAPN7, EAF1, METTL6, HACL1, DPH3, OXNAD1, SGO1, ENSG00000231304, TOP2B, OXSM, MLH1, EPM2AIP1, OXSR1, AC092053.2, SLC25A38, AC104850.2, SS18L2, MIR138-1, CLEC3B, KIF9, KLHL18,
ENSG00000164053, AC134772.1, ARIH2, ARIH2OS, RHOA, TCTA, ENSG00000290318, DAG1, APEH, IP6K1, NEK4, AC097015.1, CHDH, IL17RB, ENSG00000174840, AC092418.2, FLNB, PDHB, CFAP20DC, ENSG00000243295, ARL6IP5, ENSG00000241622, CHMP2B, PROS1, RIOX2,
ALCAM, C3orf52, GTPBP8, AC074044.1, ARHGAP31-AS1, TMEM39A, RABL3, GTF2E1, SLC41A3, SLC41A3-AS1, ZXDC, ACAD9, ACAD9-DT, HMCES, AC137695.3, ATP2C1, CDV3, TOPBP1, ENSG00000291042, ANAPC13, CEP63, EPHB1, NCK1, NCK1-DT, CEP70,
BPESC1, NMNAT3, SLC25A36, ATP1B3, TRPC1, AC072028.1, U2SURP, U2SURP-AS1, CHST2, WWTR1, WWTR1-AS1, MED12L, GMPS, LEKR1, IFT80, TRIM59, TRIM59-IFT80, BCHE, SERPINI1, GOLIM4, RPL22L1, NCEH1, AC108667.2, MCCC1, THPO,
VPS8, SNORD2, BCL6, ENSG00000231770, FAM43A, LOC124909475, PPP1R2, UBXN7-AS1, ENSG00000232065, PAK2, SENP5, ENSG00000289446, DRC9, LMLN, ZNF721, PIGG, CTBP1, CTBP1-DT, RGS12, CRMP1, BLOC1S4, KIAA0232, LCORL, ZCCHC4, RELL1,
GUF1, NFXL1, SLAIN2, OCIAD1, AC104066.4, SRD5A3, ENSG00000288695, FAM47E, BMP2K, BMP2K-DT, PRKG2, HERC3, SLC39A8, SLC9B1, TET2, TBCK, AIMP1, TIFA, CCNA2, AFG2A, NUDT6, ANKRD50, PLK4, ENSG00000145391, TBC1D9,
ENSG00000273472, OTUD4, ENSG00000151611, SLC10A7, POU4F2, LRBA, MIR4453HG, MIR4453, ARFIP1, TIGD4, GASK1B-AS1, NAF1, MSMO1, PALLD, CLCN3, GALNT7, CEP44, SPATA4, SPCS3, SPCS3-AS1, ENSG00000289149, TRAPPC11, RWDD4, IRF2, CYP4V2,
FLJ38576, SLC9A3-OT1, CEP72, ENSG00000249650, CFAP90, ATPSCKMT, DAP, DAP-DT, OTULIN, OTULIN-DT, MARK2P5, ZNF622, ENSG00000289112, MYO10, C5orf22, DROSHA, TMEM183AP2, RAI14, NIPBL-DT, NIPBL, NUP155, WDR70, PTGER4, ENSG00000289540, AC008875.1,
ENSG00000177738, ENSG00000251131, C5orf34, AC114956.1, PAIP1, MRPS30, MAP3K1, PPWD1, CENPK, NLN, SGTB, SLC30A5, ANKRA2, UTP15, HEXB, ENC1, CERT1, AP3B1, ARSB, JMY, TENT2, ATG10, ELL2, AC104123.1, RGMB-AS1,
PAM, ENSG00000272523, ENSG00000289260, FER, DCP2, YTHDC2, TRIM36, SEMA6A, DTWD2, LMNB1, PRRC1, SHROOM1, ZCCHC10, ENSG00000287054, MACROH2A1, AC026691.1, HNRNPA0, FAM13B, ENSG00000246323, KDM3B, ENSG00000289267, HSPA9, HBEGF, TMCO6, HDAC3,
PCDH12, NDFIP1, RBM27, RBM27-POU4F3, RPS14, ENSG00000254333, MED7, LINC02202, RNF145, TTC1, PANK3, LINC01366, ENSG00000288615, BOD1, ZNF346, NSD1, RAB24, PRELID1, LMAN2, NHP2, ENSG00000289726, SQSTM1, MRNIP, MRNIP-DT, CNOT6,
TXNDC5, SLC35B3, TFAP2A, DTNBP1, FAM8A1, DEK, LINC02828, H1-2, H3C9P, HCG11, ABT1, ZKSCAN8, ENSG00000289467, TRIM27, TRIM26, ATAT1, VARS2, DDAH2, AGPAT1, TAP2, ENSG00000250264, NUDT3, ANKS1A, CDKN1A, KCNK5,
OARD1, BYSL, MED20, ENSG00000288721, UBR2, SRF, DNPH1, TJAP1, SCIRT, SLC35B2, SUPT3H, GSTA4, RN7SK, BAG2, ENSG00000226803, PTP4A1, ENSG00000229862, SENP6, TENT5A, IBTK, SNX14, ENSG00000111850, SLC35A1, AKIRIN2, COQ3,
HACE1, ENSG00000271099, MTRES1, PDSS2, WASF1, CDC40, CDK19, MARCKS, RWDD1, ENSG00000289304, TBC1D32, HDDC2, HINT3, ENSG00000200895, ENSG00000219532, SLC18B1, PDE7B, MAP3K5, IFNGR1, TNFAIP3, ENSG00000237499, UTRN, STXBP5, DCPH1, SYNJ2,
DYNLT1, LINC02901, FNDC1, QKI, ENSG00000112541, SFT2D1, LOC100289495, CEP43, Z94721.1, ENSG00000272980, Z94721.3, AL135910.1, PHF10, ERMARD, DYNLT2, PDGFA, PDGFA-DT, NUDT1, MRM2, ENSG00000286192, FOXK1, FBXL18, EIF2AK1, CYTH3, LOC124901582,
AHR, LOC101927609, ENSG00000283321, SP4, ENSG00000290069, CDCA7L, TRA2A, SKAP2, ENSG00000174495, ENSG00000290065, POLM, OGDH, PURB, AC004854.2, NIPSNAP2, ZNF92, CCT6P1, CCT6A2P, LINC00174, LINC03011, ENSG00000289177, GTF2IRD1P1, TMEM248, SBDS, SBDSP1,
AC211476.2, RFC2, HSPB1, SRI, CDK14, ANKIB1, KRIT1, ENSG00000285953, ENSG00000289027, ZBED8L, CYP3A5, MIR4658, PCOLCE, MOSPD3, EPHB4, SRRT, ACHE, CUX1, MIR5090, SRPK2, SYPL1, BCAP29, AC004839.2, TES, ENSG00000279086,
CAPZA2, ENSG00000004866, ST7-OT4, FAM3C, ENSG00000224897, ENSG00000292309, ENSG00000242588, ENSG00000273270, NRF1, AC078846.1, WDR91, PARP12, CASP2, ENSG00000231840, ZYX, FAM131B-AS2, EPHA1, TCAF1, EZH2, KCNH2, ABCB8, LOC128092247, XRCC2, HTR5A-AS1, CLDN23,
ERI1, PPP1R3B, ENSG00000248538, FDFT1, AC069185.1, CTSB, INTS10, NUDT18, KCTD9, CDCA2, SDAD1P1, CCDC25, RNU6-1276P, AC084262.1, LOC107986935, DDHD2, AC084024.4, NSD3, AC087623.2, ENSG00000289603, IKBKB, IKBKB-DT, ENSG00000253330, ENSG00000289095, ENSG00000288818,
ATP6V1H, MRPL15, RAB2A, ENSG00000251396, GGH, MTFR1, PDE7A, KCNB2, RDH10, IMPA1, LRRCC1, ENSG00000260493, RBIS, NDUFAF6, CFAP418, MTERF3, COX6C, AC105328.1, CTHRC1, OXR1, TAF2, AP005717.2, AC068228.3, ENSG00000253438, PCAT2,
ENSG00000253720, KHDRBS3, AC040914.1, C8orf90, LY6E, ENSG00000247317, EEF1D, GFUS, RECQL4, LRRC14, PUM3, ENSG00000289552, CDC37L1, CDC37L1-DT, ENSG00000214190, RANBP6, LINC02851, AL354707.1, ENSG00000237137, DENND4C, MTAP, ENSG00000264545, SMU1, UBAP1, SIGMAR1,
FANCG, PIGO, PIGO-AS1, CLTA, ENSG00000204860, FXN, ENSG00000289159, RFK, CEP78, ENSG00000289440, SYK, ENSG00000289123, SPTLC1, PRXL2C, ZNF510, FSD1L, PTBP3, CDK5RAP2, CNTRL, DAB2IP, MIR181A2HG, ENSG00000236643, FPGS, DYNC2I2, PKN3,
ZDHHC12, ENSG00000223478, GPR107, ENSG00000289226, AK8, SPACA9, OLFM1, DNLZ, PMPCA, ENTR1, INPP5E, EDF1, TRAF2, MIR4479, LRRC26, TMEM203, NDOR1, EHMT1, PPP2R3B, AL732314.6, SLC25A6, FRMPD4, OFD1, TRAPPC2, CTPS2,
FUNDC1, USP11, SLC35A2, CCDC22, PPP1R3F, USP51, ENSG00000288739, UBQLN2, UPRT, ABCB7, GLA, HNRNPH2, FAM199X, WDR44, SLC25A5, SLC25A5-AS1, RNF113A, NDUFA1, RHOXF1P2, ENSG00000232412, BCORL1, RTL8B, ZNF449, ZNF75D, MTM1,
ARHGAP4, LAGE3, G6PD, MTND2P28, MTND1P23, ENSG00000272438, SAMD11, AL645608.1, FAAP20, RER1, WRAP73, NPHP4, PLEKHG5, CAMTA1, ENSG00000237436, PIK3CD, UBE4B, UBIAD1, DISP3, MAD2L2, DHRS3, AC254633.1, TMEM51, TMEM51-AS1, EFHD2,
LOC124903852, DNAJC16, SPEN, SPEN-AS1, RNU1-2, SDHB, RCC2, HNRNPR, E2F2, HMGCL, TMEM50A, STMN1, MIR3917, LIN28A, RPS6KA1, NUDC, AHDC1, STX12, AL020997.2, SNHG3, TRNAU1AP, MECR, ADGRB2, AL354919.2, LOC128031832,
FNDC5, DLGAP3, SFPQ, CLSPN, TRAPPC3, MAP7D1, POU3F1, BMP8A, BMP8B, LOC101929536, RLF, SMAP2, ZFP69B, ZFP69B-DT, SVBP, EBNA1BP2, CFAP57, MIR6733, CDC20, CDC20-DT, ELOVL1, ENSG00000288772, KDM4A, ENSG00000284989, SLC6A9,
GPBP1L1, KLHL27, TXNDC12, ZFYVE9, ORC1, PRPF38A, ZYG11A, MAGOH, MAGOH-DT, TCEANC2, TMEM59, MIR4781, SSBP3, USP24, LOC101926907, LINC02777, FOXD3, FOXD3-AS1, SLC35D1, SERBP1, CRYZ, TYW3, USP33, DNAJB4, AC103591.3,
SSX2IP, ZNHIT6, HS2ST1, ENSG00000272931, CDC7, ARHGAP29, ABCD3, AC118469.2, RWDD3, RWDD3-DT, MIR137HG, SLC71A1, ENSG00000288826, TRMT13, SASS6, AC104506.1, S1PR1, RNPC3, RNPC3-DT, PRPF38B, ENSG00000290126, TMEM167B, TMEM167B-DT, SARS1, AL354760.1,
RSBN1, AL137856.1, DCLRE1B, AP4B1, TTF2, CD101-AS1, TENT5C, TENT5C-DT, RNVU1-15, RNVU1-31, PIAS3, ENSG00000244619, RNVU1-6, ENSG00000233396, AC239799.2, NBPF12, RNVU1-8, RPL7AP15, CHD1L, NBPF11, RNVU1-22, ENSG00000206828, LINC00869, H2BC18, BOLA1,
H2AC21, PIP5K1A, ZNF687, ZNF687-AS1, SELENBP1, TUFT1, AL365436.2, TDRKH, TDRKH-AS1, THEM4, S100A11, S100A6, S100A2, S100A13, ZBTB7B, THBS3-AS1, MIR92B, AL353807.2, DAP3, YY1AP1, GON4L, PMF1, PMF1-BGLAP, NAXE, ETV3
